# abnormal fontanelle morphology

Organism: Mus musculus
Source: Mouse Genome Informatics, Mammalian Phenotype annotations of single-gene genotypes

any structural anomaly in the membranous interval at the margins of cranial bones in neonates

Genes whose perturbation gives this phenotype (7):
- Atr (ataxia telangiectasia and Rad3 related): Atr<tm1Ofc>/Atr<tm1Ofc> PMID:19620979
- Ccd (cleidocranial dysplasia): Ccd/Ccd<+>
- Lmx1b (LIM homeobox transcription factor 1 beta): Lmx1b<tm1Rjo>/Lmx1b<tm1Rjo> PMID:9664684
- Mks1 (MKS transition zone complex subunit 1): Mks1<tm1a(EUCOMM)Wtsi>/Mks1<tm1a(EUCOMM)Wtsi> PMID:23454480
- Mmp14 (matrix metallopeptidase 14 (membrane-inserted)): Mmp14<tm1Hbh>/Mmp14<tm1Hbh> PMID:10520996
- Runx2 (runt related transcription factor 2): Runx2<tm1Mjo>/Runx2<+> PMID:9182764; Runx2<tm1Mjo>/Runx2<+> PMID:21173110
- Tfpi (tissue factor pathway inhibitor): Tfpi<tm1Gjb>/Tfpi<tm1Gjb> PMID:9819035

Further genes annotated to more specific terms (19):
- Atf4 (activating transcription factor 4)
- Bnc2 (basonuclin zinc finger protein 2)
- Crebbp (CREB binding protein)
- Ctsk (cathepsin K)
- Dbf (doublefoot)
- Dlx5 (distal-less homeobox 5)
- Dnmt3b (DNA methyltransferase 3B)
- Hyal2 (hyaluronoglucosaminidase 2)
- Ibsp (integrin binding sialoprotein)
- Itgb1bp1 (integrin beta 1 binding protein 1)
- Msx1 (msh homeobox 1)
- Pmm2 (phosphomannomutase 2)
- Rps6ka3 (ribosomal protein S6 kinase A3)
- Sh3pxd2b (SH3 and PX domains 2B)
- sho (shorthead)
- Sik3 (SIK family kinase 3)
- Tgfb2 (transforming growth factor, beta 2)
- Thra (thyroid hormone receptor alpha)
- Thrb (thyroid hormone receptor beta)

Identifier: MP:0000084
Synonyms: abnormal fontanel morphology
Parent terms: is a abnormal neurocranium morphology; is a abnormal skeleton development; is a abnormal cranial suture morphology
Child terms with annotated genes: Wormian bones (4); abnormal anterior fontanelle morphology (10); abnormal posterior fontanelle morphology (3); large fontanelles (17); small fontanelles (1)
